Organism: Rattus norvegicus
Source: miEAA, GO Annotations indirect mature

microRNAs (1):
rno-miR-1-3p

microRNA set: atrial septum secundum morphogenesis (GO:0003290)
